Organism: Mus musculus (genes given as human orthologs)
Source: Harmonizome dataset MPO Gene-Phenotype Associations
Set type: phenotype
Association: gene-phenotype associations from phenotyping studies of knockout mice
Measurement: association by various assays depending on phenotype

Genes (12):
BMP7, CRIPTO, FN1, FURIN, ITGA5, LMO2, MIXL1, PLPP3, PSEN1, TCF15, TXNRD1, VCL

Gene set: short rostral-caudal axis
length reduction or truncation of the axis that runs from the head to the tail of the body (Mammalian Phenotype Ontology, MP_0012173)
Link: http://www.informatics.jax.org/searches/Phat.cgi?id=MP:0012173
